PMC9169495-cd-21-0813 Supplementary Methods And Figures suppst1-st10.docx-9-AKT3 AKT3
Homo sapiens, Enrichr library Rummagene kinases

Study: PMC9169495
Set type: gene sets mined from supplementary tables of open-access papers
Resource: https://rummagene.com/

Genes (30):
EPHA7, NF2, CCND3, FGF10, GNAQ, BRD4, HSD3B2, BCL2, NTRK1, TSHR, SDHB, SMARCB1, FGFR4, PMS2, PDGFRA, MRE11, CYLD, INPP4B, CHEK2, KDM5C, HSD3B1, CDK8, FANCA, PTCH1, RB1,
MCL1, SRC, GABRA6, ASXL1, KRAS
